# positive regulation of natural killer cell mediated cytotoxicity

Organism: Rattus norvegicus
Source: Gene Ontology annotations
Aspect: biological process
Evidence codes: IBA biological aspect of ancestor; IDA direct assay; IEA electronic annotation; IMP mutant phenotype; ISO sequence orthology; ISS sequence or structural similarity

Any process that activates or increases the frequency, rate or extent of natural killer cell mediated cytotoxicity.

Genes annotated directly (14):
- Klrd1 (killer cell lectin like receptor D1): involved in, IBA; ISO
- Ncr3 (natural cytotoxicity triggering receptor 3): involved in, IEA; IBA; ISO
- Raet1l (retinoic acid early transcript 1L): involved in, IDA PMID:20306467
- Klrk1 (killer cell lectin like receptor K1): acts upstream of or within, ISO | involved in, IEA; ISS; IBA; ISO
- Gimap5 (GTPase, IMAP family member 5): involved in, IMP PMID:15100275
- LOC120098769 (retinoic acid early-inducible protein 1-gamma-like): involved in, IDA PMID:20306467
- Rasgrp1 (RAS guanyl releasing protein 1): involved in, IBA; ISO
- Il21 (interleukin 21): acts upstream of or within, ISO | involved in, IBA; ISO
- Raet1d (retinoic acid early transcript delta): involved in, IDA PMID:20306467
- Cadm1 (cell adhesion molecule 1): involved in, ISS; ISO
- Klre1 (killer cell lectin like receptor E1): involved in, IBA; ISO
- Bid (BH3 interacting domain death agonist): involved in, IMP PMID:17893612
- Ly49s3 (Ly-49 stimulatory receptor 3): involved in, IDA PMID:12077224
- Raet1ll1 (retinoic acid early transcript 1L like 1): involved in, IDA PMID:20306467

Genes annotated directly: acts upstream of or within, ISO (7):
- Il18rap (interleukin 18 receptor accessory protein)
- Lag3 (lymphocyte activating 3)
- Sh2d1a (SH2 domain containing 1A)
- Sh2d1b2 (SH2 domain containing 1B2)
- Stat5a (signal transducer and activator of transcription 5A)
- Stat5b (signal transducer and activator of transcription 5B)
- Vav1 (vav guanine nucleotide exchange factor 1)

Genes annotated directly: involved in, IEA; ISO (4):
- Crtam (cytotoxic and regulatory T cell molecule)
- Cd160 (CD160 molecule)
- Ap1g1 (adaptor related protein complex 1 subunit gamma 1)
- Pik3c3 (phosphatidylinositol 3-kinase, catalytic subunit type 3)

Genes annotated directly: involved in, ISO (8):
Cd226, Il12a, Klrc2, Lamp1, Nectin2, Pvr, RT1-A2, Slamf6

Genes annotated directly: involved in, IBA (4):
- Klrc1 (killer cell lectin like receptor C1)
- Klrh1 (killer cell lectin-like receptor subfamily H, member 1)
- Klri1 (killer cell lectin-like receptor family I member 1)
- Klri2 (killer cell lectin-like receptor family I member 2)

Further genes annotated to more specific terms (2):
- Il12b (interleukin 12B)
- RT1-CE5 (RT1 class I, locus CE5)

Identifier: GO:0045954
Synonyms: positive regulation of natural killer cell mediated cell death; positive regulation of natural killer cell mediated cell killing; positive regulation of NK cell mediated cell death; positive regulation of NK cell mediated cell killing; positive regulation of NK cell mediated cytotoxicity; up regulation of natural killer cell mediated cytotoxicity
Parent terms: is a positive regulation of leukocyte mediated cytotoxicity; is a positive regulation of natural killer cell mediated immunity; is a regulation of natural killer cell mediated cytotoxicity
Regulates: positively regulates natural killer cell mediated cytotoxicity
Child terms with annotated genes: positive regulation of natural killer cell mediated cytotoxicity directed against tumor cell target (10); susceptibility to natural killer cell mediated cytotoxicity (3); positive regulation of natural killer cell degranulation (5)
